Gene set: transcription from RNA polymerase II promoter (GO:0006366)
Species: Drosophila melanogaster
Database: FlyEnrichr library GO Biological Process 2018
Set type: genes annotated to a Gene Ontology biological process

Genes (105):
Taf1, PCID2, Mat1, Ada1-2, TfIIA-S-2, NC2beta, Polr2I, TfIIB, Taf13, mrn, Cpsf73, Spt6, TfIIS, hay, EloA, MED24, Hel89B, mia, CG32104, caz, Taf11, MED31, Polr2K, Taf5, MED30,
Gas41, MED17, MED18, Polr2H, Xpd, Ada1-1, Polr2F, CG40228, Pbp45, Cdk9, Cdk12, MED8, Tfb5, Polr2E, dre4, MED16, polybromo, Taf2, Ice1, ear, Trf2, Taf12L, Taf4, Polr2J, TfIIFalpha,
grau, TfIIA-S, Spt5, MED1, Taf9, Ada2a, prd, MED14, Dref, Polr2L, Taf7, Tbp, Ssl1, Arc42, Su(Tpl), NFAT, Tfb4, Polr2G, MED10, Tfb1, Nelf-E, Pbp49, Polr2A, skd, spt4,
TfIIEbeta, Taf8, MED7, CycH, MED4, Polr2C, MED11, MED19, Taf12, Pcf11, Ssu72, Pbp95, Spt3, Taf10, NC2alpha, TfIIFbeta, MED6, Taf10b, TfIIA-L, TfIIEalpha, MED15, Elp2, can, Trf, MED9,
Taf6, nht, Polr2B, Polr2D, Cdk7
